# protein-disulfide reductase (glutathione) activity (GO:0019153)

Organism: Mus musculus
Source: miEAA, GO Annotations indirect mature

microRNAs (2):
mmu-miR-181a-5p, mmu-miR-223-3p
